Activation Of Pre-Replicative Complex R-HSA-68962
Homo sapiens, Enrichr library Reactome 2022

Set type: genes taking part in a curated pathway
Resource: https://reactome.org/download-data

Genes (32):
MCM7, MCM6, CDK2, SLC25A15, PRIM2, POLA1, POLA2, MCM3, POLR1A, ORC5, POLE3, CDC6, POLE2, RPA3, GMNN, PRIM1, ORC4, MCM10, MCM8, ORC3, POLE4, CDT1, POLE, CDC45, ORC6,
CDC7, RPA4, DBF4, SLC25A2, MCM5, POLR1B, MCM4
